Organism: Caenorhabditis elegans
Source: Alliance of Genome Resources curated wild-type expression

Genes expressed here (3):
- egl-18 (Putative transcription factor egl-18): (Nematoda Life Stage, in situ reporter) PMID:11532911
- elt-6 (Transcription factor elt-6): (Nematoda Life Stage, in situ reporter) PMID:11532911
- ten-1 (EGF-like domain-containing protein;Teneurin-1;Tox-GHH domain-containing protein): (Nematoda Life Stage, in situ reporter) PMID:15936327

Structure: ABpraaapapp
embryonic cell
Identifier: WBbt:0006018
Parent terms: is a apoptotic cell; is a embryonic cell
